# Alveolar pneumocyte Type I, Lung

Organism: Homo sapiens
Source: CellMarker 2.0
Tissue: Lung
Condition: normal

Marker genes (3):
- CAV1 (caveolin 1): experiment (PMID 34876692)
- CAV2 (caveolin 2): experiment (PMID 34876692)
- CLIC5 (CLIC family member 5): experiment (PMID 34876692)

Papers: A single-cell transcriptomic landscape of the lungs of patients with COVID-19. Nature cell biology 2021 (PMID 34876692)
